GO term: L-gulonolactone oxidase activity
Species: Gallus gallus
Database: Gene Ontology annotations
Description: Catalysis of the reaction: L-gulono-1,4-lactone + O2 = L-xylo-hex-3-ulonolactone + H2O2.
Identifier: GO:0050105
Parent terms: is a oxidoreductase activity, acting on the CH-OH group of donors, oxygen as acceptor
Aspect: molecular function
Evidence codes: IBA biological aspect of ancestor; IEA electronic annotation

Genes annotated directly (1):
- LOC770996 (L-gulonolactone oxidase-like): enables, IEA; IBA
